# regulation of NIK/NF-kappaB signaling

Organism: Homo sapiens
Source: Harmonizome dataset GO Biological Process Annotations 2023
Set type: biological process
Association: gene-biological process associations from curated gene annotations
Measurement: association by literature curation

Any process that modulates the frequency, rate or extent of NIK/NF-kappaB signaling. (Gene Ontology, GO_1901222)

Genes (84):
ACTN4, ADGRG3, ADIPOR1, AGER, APP, BCL3, BMP7, C1QTNF3, C1QTNF4, CCL19, CCN3, CD27, CD86, CPNE1, CYLD, DDX3X, DLG1, EGFR, EIF2AK2, EP300, EZR, HDAC9, IFI35, IL12B, IL1B,
IL23A, ILK, IRAK1, LAPTM5, LGALS9, LIME1, LIMS1, LRRC19, MKRN2, MMP8, MYO1C, NFAT5, NFKBIA, NLRC3, NLRP12, NLRP2, NLRP3, NOD1, NOD2, NR3C2, PDCD4, PHB1, PHB2, PPM1A, PPM1B,
PTP4A3, PTPN22, PYCARD, PYDC2, RASSF2, RELA, RHOA, RPS3, RTKN2, SASH1, SPHK1, SPI1, TCIM, TERF2IP, TLR2, TLR3, TLR4, TLR7, TLR9, TMSB4X, TNF, TNFSF14, TRADD, TRAF6, TRIM15,
TRIM40, TRIM44, TRIM56, TRIM6, TRIM60, TRIP6, TSPAN6, UACA, ZC3H12A

Link: http://amigo.geneontology.org/amigo/term/GO_1901222
